# response to water

Organism: Gallus gallus
Source: Gene Ontology annotations
Aspect: biological process
Evidence codes: IEA electronic annotation

Any process that results in a change in state or activity of a cell or an organism (in terms of movement, secretion, enzyme production, gene expression, etc.) as a result of a stimulus reflecting the presence, absence, or concentration of water.

Genes annotated directly (1):
- PKD2L1 (polycystin 2 like 1, transient receptor potential cation channel): involved in, IEA

Further genes annotated to more specific terms (2):
ATP2B4 LRP11

Identifier: GO:0009415
Synonyms: response to water stimulus
Parent terms: is a response to acid chemical; is a response to abiotic stimulus; is a response to oxygen-containing compound
Child terms with annotated genes: response to water deprivation (1); response to hydrostatic pressure (1)
